# shogaol

Organism: Homo sapiens
Source: Harmonizome dataset CTD Gene-Chemical Interactions
Set type: chemical
Association: gene-chemical associations by manual literature curation
Measurement: association by literature curation

Genes (37):
- ADIPOQ (adiponectin, C1Q and collagen domain containing)
- AKR1B10 (aldo-keto reductase family 1 member B10)
- AKT1 (AKT serine/threonine kinase 1)
- BAX (BCL2 associated X, apoptosis regulator)
- BCL2 (BCL2 apoptosis regulator)
- BCL2L1 (BCL2 like 1)
- BDNF (brain derived neurotrophic factor)
- CASP3 (caspase 3)
- CASP9 (caspase 9)
- CHAT (choline O-acetyltransferase)
- CHUK (component of inhibitor of nuclear factor kappa B kinase complex)
- DDIT3 (DNA damage inducible transcript 3)
- DFFA (DNA fragmentation factor subunit alpha)
- FAS (Fas cell surface death receptor)
- FASLG (Fas ligand)
- FTL (ferritin light chain)
- GCLC (glutamate-cysteine ligase catalytic subunit)
- GCLM (glutamate-cysteine ligase modifier subunit)
- GGTLC1 (gamma-glutamyltransferase light chain 1)
- H2AX (H2A.X variant histone)
- HMOX1 (heme oxygenase 1)
- IKBKB (inhibitor of nuclear factor kappa B kinase subunit beta)
- KEAP1 (kelch like ECH associated protein 1)
- MAPK1 (mitogen-activated protein kinase 1)
- MAPK3 (mitogen-activated protein kinase 3)
- MMP9 (matrix metallopeptidase 9)
- NFE2L2 (NFE2 like bZIP transcription factor 2)
- NFKB1 (nuclear factor kappa B subunit 1)
- NFKBIA (NFKB inhibitor alpha)
- NOS2 (nitric oxide synthase 2)
- NQO1 (NAD(P)H quinone dehydrogenase 1)
- PARP1 (poly(ADP-ribose) polymerase 1)
- PPARG (peroxisome proliferator activated receptor gamma)
- PTGS2 (prostaglandin-endoperoxide synthase 2)
- RELA (RELA proto-oncogene, NF-kB subunit)
- SLC5A7 (solute carrier family 5 member 7)
- TNF (tumor necrosis factor)

Link: http://ctdbase.org/detail.go?type=chem&acc=C040115
